Gene list: GOBP_REGULATION_OF_NODAL_SIGNALING_PATHWAY
Species: Homo sapiens
Database: MSigDB 2026.2.Hs, GO biological process
Description: regulation of nodal signaling pathway
Exact source: GO:1900107

Members (7):
- CER1 (cerberus 1, DAN family BMP antagonist)
- SHH (sonic hedgehog signaling molecule)
- NOMO1 (NODAL modulator 1)
- NCLN (nicalin)
- DACT2 (dishevelled binding antagonist of beta catenin 2)
- DAND5 (DAN domain BMP antagonist family member 5)
- NOMO3 (NODAL modulator 3)
